Gender Identity
Homo sapiens, Harmonizome dataset HuGE Navigator Gene-Phenotype Associations

Set type: phenotype
Association: gene-phenotype associations by automated GWAS curation
Measurement: genetic association by text-mining

Genes (12):
- CCL5 (C-C motif chemokine ligand 5)
- CYP19A1 (cytochrome P450 family 19 subfamily A member 1)
- IL10 (interleukin 10)
- AR (androgen receptor)
- CCL2 (C-C motif chemokine ligand 2)
- APOC3 (apolipoprotein C3)
- ESR2 (estrogen receptor 2)
- PPARG (peroxisome proliferator activated receptor gamma)
- CTLA4 (cytotoxic T-lymphocyte associated protein 4)
- MPO (myeloperoxidase)
- PGR (progesterone receptor)
- ESR1 (estrogen receptor 1)
